rno-miR-483-5p
Rattus norvegicus, miRDB v6.0

Method: targets predicted by MirTarget, scored from 50 to 100; a score above 80 is most likely real

Predicted targets, score 80 to 90 (4):
Ark2c, Tpst1, Tubg2, Vps45
